transmembrane transport from lysosomal lumen to cytosol
Gallus gallus, Gene Ontology annotations

The directed movement of a solute from the lysosomal lumen across the lysosomal membrane and into the cytosol.

Identifier: GO:0170063
Synonyms: export from lysosome lumen to cytosol
Parent terms: is a lysosomal transport; is a vacuolar transmembrane transport
Child terms with annotated genes: dipeptide transmembrane transport from lysosomal lumen to cytosol (1)
Aspect: biological process
Evidence codes: IEA electronic annotation

Genes annotated directly (1):
- SLC45A1 (solute carrier family 45, member 1): involved in, IEA

Further genes annotated to more specific terms (1):
- MFSD1 (major facilitator superfamily domain containing 1)
